Phenotype: decreased leukocyte cell number
Species: Mus musculus
Database: Mouse Genome Informatics, Mammalian Phenotype annotations of single-gene genotypes
Description: reduction in the number of nucleated cells of the myeloid or lymphoid lineages, found in blood or other tissue
Identifier: MP:0000221
Synonyms: decreased leucocyte count; decreased leukocyte count; decreased WBC count; decreased WBC number; decreased white blood cell number; reduced leucocyte cell number
Parent terms: is a abnormal leukocyte cell number; is a decreased hematopoietic cell number
Child terms with annotated genes: decreased monocyte cell number (87); decreased granulocyte number (241); decreased macrophage cell number (117); decreased lymphocyte cell number (988); decreased plasmacytoid dendritic cell number (15)
Further genes annotated only to more specific terms: 1057

Genes whose perturbation gives this phenotype (277):
- 1700016L21Rik: 1700016L21Rik<Tg(Itgax-HBEGF/EGFP)57Lan>/0 PMID:23064362
- Abcc10: Abcc10<tm1Eah>/Abcc10<tm1Eah> PMID:21576088
- Abcc5 (ATP-binding cassette, sub-family C member 5): Abcc5<em1(IMPC)H>/Abcc5<em1(IMPC)H>
- Abcg5: Abcg5<trac>/Abcg5<trac> PMID:19846887
- Abtb2: Abtb2<tm1a(KOMP)Wtsi>/Abtb2<tm1a(KOMP)Wtsi>
- Adgrb1: Adgrb1<tm2a(EUCOMM)Wtsi>/Adgrb1<+>
- Adgrf5: Adgrf5<tm1b(KOMP)Wtsi>/Adgrf5<tm1b(KOMP)Wtsi>
- Akap11: Akap11<tm1b(EUCOMM)Hmgu>/Akap11<tm1b(EUCOMM)Hmgu>
- Aldh2: Aldh2<tm1.1Mak>/Aldh2<+> PMID:26150517; Aldh2<tm1.1Mak>/Aldh2<tm1.1Mak> PMID:26150517
- Aldoa: Aldoa<tm1.1(KOMP)Wtsi>/Aldoa<+>
- Alpl: Alpl<tm1Jlm>/Alpl<tm1Jlm> PMID:9056646
- Ang: Ang<tm1Dats>/Ang<tm1Dats> PMID:27518564
- Ankrd60: Ankrd60<em1(IMPC)J>/Ankrd60<em1(IMPC)J>
- Apex2: Apex2<tm1Yun>/Y PMID:15319281
- Aqp11: Aqp11<tm1.1(KOMP)Vlcg>/Aqp11<+>
- Arhgap30: Arhgap30<tm1a(EUCOMM)Wtsi>/Arhgap30<tm1a(EUCOMM)Wtsi>
- Arid3c (AT-rich interaction domain 3C): Arid3c<em1(IMPC)J>/Arid3c<em1(IMPC)J>
- Arid4a: Arid4a<tm1Alb>/Arid4a<tm1Alb> PMID:18728284
- Asah1: Asah1<tm1.2Geno>/Asah1<tm1.2Geno> PMID:29908121
- Asb7: Asb7<em1(IMPC)Ccpcz>/Asb7<em1(IMPC)Ccpcz>
- Aste1: Aste1<tm1a(KOMP)Wtsi>/Aste1<tm1a(KOMP)Wtsi>
- Asxl1: Asxl1<tm1.1Mjxu>/Asxl1<tm1.1Mjxu> PMID:24255920; Asxl1<tm1.1Mjxu>/Asxl1<+> PMID:24255920; Asxl1<tm1a(EUCOMM)Wtsi>/Asxl1<+>
- Atp11c (ATPase, class VI, type 11C): Atp11c<ambr>/Y PMID:21423173; Atp11c<em1(IMPC)J>/Y; Atp11c<em1(IMPC)J>/Atp11c<em1(IMPC)J>
- Aurka: Aurka<tm1b(EUCOMM)Hmgu>/Aurka<+>
- B4galt4: B4galt4<em1(IMPC)J>/B4galt4<em1(IMPC)J>
- Bag3: Bag3<tm1.1Jhl>/Bag3<tm1.1Jhl> PMID:18840758
- Bahd1: Bahd1<tm2b(KOMP)Wtsi>/Bahd1<+>
- Blnk: Blnk<em1(IMPC)H>/Blnk<em1(IMPC)H>
- Bmal1: Bmal1<tm1Bra>/Bmal1<tm1Bra> PMID:16847346
- Btf3: Btf3<em1(IMPC)Tcp>/Btf3<+>
- C1ql3: C1ql3<em1(IMPC)H>/C1ql3<em1(IMPC)H>
- C1ql4: C1ql4<tm1Lex>/C1ql4<tm1Lex> PMID:35579659
- Capza1: Capza1<em1(IMPC)Tcp>/Capza1<em1(IMPC)Tcp>
- Ccdc166: Ccdc166<em1(IMPC)J>/Ccdc166<em1(IMPC)J>
- Ccdc32 (coiled-coil domain containing 32): Ccdc32<em1(IMPC)J>/Ccdc32<+>
- Ccdc88b: Ccdc88b<em1(IMPC)Tcp>/Ccdc88b<em1(IMPC)Tcp>
- Ccl2: Ccl2<tm1Rol>/Ccl2<tm1Rol> PMID:11257138
- Ccr6: Ccr6<tm1Gma>/Ccr6<tm1Gma> PMID:11254677
- Cd320: Cd320<Gt(CC0426)Wtsi>/Cd320<Gt(CC0426)Wtsi> PMID:23430977
- Cd47: Cd47<tm1Fpl>/Cd47<tm1Fpl> PMID:18453616
- Cdh23: Cdh23<tm2b(EUCOMM)Wtsi>/Cdh23<tm2b(EUCOMM)Wtsi>
- Cdk5rap2: Cdk5rap2<an>/Cdk5rap2<an> PMID:4596202; Cdk5rap2<tm1a(EUCOMM)Wtsi>/Cdk5rap2<tm1a(EUCOMM)Wtsi>; Cdk5rap2<Gt(RRO242)Byg>/Cdk5rap2<+> PMID:20460369; 1 more
- Cdk6: Cdk6<tm1Bbd>/Cdk6<tm1Bbd> PMID:15315761
- Chd7: Chd7<tm2a(EUCOMM)Wtsi>/Chd7<+> PMID:36232804
- Cibar1: Cibar1<tm1b(KOMP)Wtsi>/Cibar1<tm1b(KOMP)Wtsi> PMID:30395363
- Clcf1: Clcf1<tm1.1(KOMP)Vlcg>/Clcf1<+>
- Crbn (cereblon): Crbn<tm1.1Ble>/Crbn<tm1.1Ble> PMID:30064974
- cri: cri/cri PMID:7382721
- Csf1: Csf1<op>/Csf1<op> PMID:7130905
- Csf3: Csf3<tm1Ard>/Csf3<tm1Ard> PMID:7521686
- Cxcr4: Cxcr4<tm1.1Bala>/Cxcr4<+> PMID:22438253
- Cycs: Cycs<tm1Mak>/Cycs<tm1Mak> PMID:15907471
- Cyp19a1: Cyp19a1<tm1b(EUCOMM)Hmgu>/Cyp19a1<tm1b(EUCOMM)Hmgu>
- Cyp1a: Cyp1a<tm1Dwn>/Cyp1a<tm1Dwn> PMID:17560947
- Cyp1a1: Cyp1a1<tm1.1Dwn>/Cyp1a1<tm1.1Dwn> PMID:17560947
- Cyp27b1: Cyp27b1<tm1b(EUCOMM)Hmgu>/Cyp27b1<tm1b(EUCOMM)Hmgu>
- Cytip: Cytip<tm1Tes>/Cytip<tm1Tes> PMID:16809763
- Dip2b: Dip2b<tm1a(EUCOMM)Wtsi>/Dip2b<+>
- Dkc1: Dkc1<tm1Ppp>/Y PMID:12522253
- Dnajc11: Dnajc11<spc>/Dnajc11<spc> PMID:25111180
- Duoxa2: Duoxa2<tm1b(KOMP)Wtsi>/Duoxa2<tm1b(KOMP)Wtsi>
- Eftud2: Eftud2<tm1b(KOMP)Wtsi>/Eftud2<+>
- Egfr: Egfr<tm1a(EUCOMM)Wtsi>/Egfr<+>
- Elmod1: Elmod1<tm1b(EUCOMM)Hmgu>/Elmod1<tm1b(EUCOMM)Hmgu>; Elmod1<tm1a(EUCOMM)Hmgu>/Elmod1<tm1a(EUCOMM)Hmgu>
- Eml3: Eml3<em1(IMPC)J>/Eml3<+>
- Ep300: Ep300<Plt6>/Ep300<Plt6> PMID:18684867
- Epc1: Epc1<tm1a(EUCOMM)Wtsi>/Epc1<+>
- epi (exocrine pancreatic insufficiency): epi/?
- Eps15: Eps15<tm1Noff>/Eps15<tm1Noff> PMID:23226392; Eps15<tm1a(KOMP)Wtsi>/Eps15<tm1a(KOMP)Wtsi>
- Erg: Erg<em1(IMPC)Bay>/Erg<+>
- Ets1: Ets1<tm1.1Dds>/Ets1<tm1.1Dds> PMID:17339335
- Ewsr1: Ewsr1<tm1Sblee>/Ewsr1<tm1Sblee> PMID:17415412
- F3: F3<tm1.1Dwr>/F3<tm1.1Dwr> PMID:15215187
- Fabp1: Fabp1<tm1b(EUCOMM)Hmgu>/Fabp1<tm1b(EUCOMM)Hmgu>
- Farsa: Farsa<tm2a(EUCOMM)Wtsi>/Farsa<+>
- Fbxo7: Fbxo7<tm1a(EUCOMM)Wtsi>/Fbxo7<tm1a(EUCOMM)Wtsi>
- Fgd3: Fgd3<em1(IMPC)Ccpcz>/Fgd3<em1(IMPC)Ccpcz>
- Fgf10: Fgf10<tm1b(EUCOMM)Wtsi>/Fgf10<+>
- Flt3l: Flt3l<tm1Imx>/Flt3l<tm1Imx> PMID:10828034
- Foxn1 (forkhead box N1): Foxn1<nu>/Foxn1<nu> PMID:5639157; Foxn1<nu>/Foxn1<nu> PMID:4929778
- Frmd3 (FERM domain containing 3): Frmd3<em1(IMPC)J>/Frmd3<em1(IMPC)J>
- Gadd45a: Gadd45a<tm1Ajf>/Gadd45a<tm1Ajf> PMID:11970874
- Galnt1: Galnt1<tm1.1Jxm>/Galnt1<tm1.1Jxm> PMID:17923703
- Gba1 (glucosylceramidase beta 1): Gba1<tm1Rlp>/Gba1<tm1Rlp> PMID:11994410
- Glb1l2: Glb1l2<tm1Lex>/Glb1l2<tm1Lex>
- Gnmt: Gnmt<tm1Ymac>/Gnmt<tm1Ymac> PMID:17937387
- Got1: Got1<tm1b(EUCOMM)Hmgu>/Got1<+>
- Grsf1: Grsf1<tm1b(EUCOMM)Wtsi>/Grsf1<tm1b(EUCOMM)Wtsi>
- Gstz1: Gstz1<tm1Pgb>/Gstz1<tm1Pgb> PMID:15277241
- Gsx1: Gsx1<tm1Ssp>/Gsx1<tm1Ssp> PMID:8631293
- Gtf2a1l: Gtf2a1l<em1(IMPC)J>/Gtf2a1l<em1(IMPC)J>
- Guk1: Guk1<em1(IMPC)J>/Guk1<+>
- Hax1: Hax1<tm1Jni>/Hax1<tm1Jni> PMID:18288109
- Hira: Hira<tm1a(EUCOMM)Wtsi>/Hira<+>
- Hlb141: Hlb141/?
- hlb145: hlb145/?
- hlb385: hlb385/?
- Hnrnpd: Hnrnpd<tm1b(KOMP)Wtsi>/Hnrnpd<+>
- Hpse: Hpse<tm1.2Mdh>/Hpse<tm1.2Mdh> PMID:24532362
- Hs1bp3: Hs1bp3<em1(IMPC)J>/Hs1bp3<em1(IMPC)J>
- Hspb8: Hspb8<em1(IMPC)J>/Hspb8<em1(IMPC)J>
- Ido1: Ido1<tm1Alm>/Ido1<tm1Alm> PMID:21189261
- Ifng: Ifng<tm1.1Hayg>/Ifng<tm1.1Hayg> PMID:25342713
- Ikzf3: Ikzf3<tm1(KOMP)Vlcg>/Ikzf3<tm1(KOMP)Vlcg>
- Il1rl2: Il1rl2<tm1Hblu>/Il1rl2<tm1Hblu> PMID:23064362
- Il23a: Il23a<tm1Dnax>/Il23a<tm1Dnax> PMID:23064362
- Il7: Il7<hlb368>/Il7<hlb368> PMID:17179092
- Il7r: Il7r<tm1Iku>/Il7r<tm1Iku> PMID:8692964
- Ipp: Ipp<tm1.1(KOMP)Vlcg>/Ipp<tm1.1(KOMP)Vlcg>
- Irf5: Irf5<tm1e(EUCOMM)Wtsi>/Irf5<tm1e(EUCOMM)Wtsi>
- Isy1: Isy1<em1(IMPC)J>/Isy1<+>
- Itgae: Itgae<tm1b(EUCOMM)Wtsi>/Itgae<tm1b(EUCOMM)Wtsi>
- Jak3: Jak3<wil>/Jak3<wil>
- Kif13b: Kif13b<tm1b(EUCOMM)Wtsi>/Kif13b<tm1b(EUCOMM)Wtsi>
- Klf13: Klf13<tm1Coll>/Klf13<tm1Coll> PMID:18285334
- Klf16: Klf16<em1(IMPC)J>/Klf16<+>
- Klrb1: Klrb1<tm1b(EUCOMM)Wtsi>/Klrb1<tm1b(EUCOMM)Wtsi>
- Kmt2e (lysine (K)-specific methyltransferase 2E): Kmt2e<tm1.1Hjf>/Kmt2e<tm1.1Hjf> PMID:18952892
- Lbr: Lbr<lym3>/Lbr<lym3> PMID:22105998; Lbr<ic-J>/Lbr<lym3> PMID:22105998
- Lepr: Lepr<db>/Lepr<db> PMID:16373670; Lepr<tm1b(EUCOMM)Wtsi>/Lepr<tm1b(EUCOMM)Wtsi>
- Lif: Lif<tm1Stw>/Lif<tm1Stw> PMID:15702085
- Lmbr1l: Lmbr1l<em1Btlr>/Lmbr1l<em1Btlr> PMID:31073040
- Lrfn2: Lrfn2<tm1.1Jaru>/Lrfn2<tm1.1Jaru> PMID:33481887
- Lrrk1: Lrrk1<tm1b(KOMP)Wtsi>/Lrrk1<tm1b(KOMP)Wtsi>
- Ltv1: Ltv1<em1(IMPC)J>/Ltv1<+>
- Lyn (Lyn proto-oncogene, Src family tyrosine kinase): Lyn<tm1b(EUCOMM)Hmgu>/Lyn<tm1b(EUCOMM)Hmgu>
- Mag: Mag<tm1.1(KOMP)Vlcg>/Mag<tm1.1(KOMP)Vlcg>
- Magix (MAGI family member, X-linked): Magix<em1(IMPC)Hmgu>/Y
- Mbd5: Mbd5<tm1b(EUCOMM)Wtsi>/Mbd5<+>
- Mbip: Mbip<em1(IMPC)J>/Mbip<+>
- Mdm2: Mdm2<tm1Bay>/Mdm2<tm1Mep> PMID:12509446
- Mecom: Mecom<tm2.2Aspe>/Mecom<tm2.2Aspe> PMID:24586749
- Med18: Med18<tm1a(EUCOMM)Wtsi>/Med18<+>
- Med20: Med20<em1(IMPC)J>/Med20<+>
- Mettl4: Mettl4<em1Dfel>/Mettl4<em1Dfel> PMID:30982744
- Mfap2: Mfap2<tm1a(KOMP)Wtsi>/Mfap2<tm1a(KOMP)Wtsi> PMID:27445989
- Mfsd1: Mfsd1<em1(IMPC)Tcp>/Mfsd1<em1(IMPC)Tcp>
- Mfsd2b: Mfsd2b<tm1a(KOMP)Wtsi>/Mfsd2b<tm1a(KOMP)Wtsi> PMID:29045386
- Mir142: Mir142<tm1.1Sbel>/Mir142<tm1.1Sbel> PMID:26327117
- Mir146: Mir146<tm1.1Bal>/Mir146<tm1.1Bal> PMID:21576471
- Mki67 (antigen identified by monoclonal antibody Ki 67): Mki67<em1(IMPC)Mbp>/Mki67<em1(IMPC)Mbp>
- Mmp25: Mmp25<em1(IMPC)J>/Mmp25<em1(IMPC)J>
- Mpl: Mpl<hlb219>/Mpl<hlb219> PMID:19059699
- Mpnd: Mpnd<em1(IMPC)J>/Mpnd<em1(IMPC)J>
- Msantd3: Msantd3<em1(IMPC)J>/Msantd3<em1(IMPC)J>
- Msi2: Msi2<Gt(E035H03)Wrst>/Msi2<Gt(E035H03)Wrst> PMID:21613258; Msi2<em1(IMPC)Mbp>/Msi2<em1(IMPC)Mbp>
- Msn: Msn<tm1b(EUCOMM)Hmgu>/Msn<tm1b(EUCOMM)Hmgu>
- Mthfd1: Mthfd1<tm1.1Rzn>/Mthfd1<+> PMID:23704330
- Mtx2: Mtx2<em1(IMPC)J>/Mtx2<+>
- Myd88: Myd88<tm1.1Defr>/Myd88<tm1.1Defr> PMID:26136579
- Myh1: Myh1<tm1b(KOMP)Wtsi>/Myh1<tm1b(KOMP)Wtsi>
- Myh15: Myh15<em1(IMPC)J>/Myh15<em1(IMPC)J>
- Myo3b: Myo3b<tm1b(EUCOMM)Hmgu>/Myo3b<tm1b(EUCOMM)Hmgu>
- Myo6: Myo6<em1(IMPC)Tcp>/Myo6<em1(IMPC)Tcp>
- Myo9b: Myo9b<tm1.2Bah>/Myo9b<tm1.2Bah> PMID:20566876
- Mypn: Mypn<em1(IMPC)J>/Mypn<em1(IMPC)J>
- Mysm1 (myb-like, SWIRM and MPN domains 1): Mysm1<tm1a(KOMP)Wtsi>/Mysm1<tm1a(KOMP)Wtsi>
- Naa35: Naa35<em1(IMPC)J>/Naa35<+>
- Ncf2: Ncf2<tm1a(EUCOMM)Wtsi>/Ncf2<tm1a(EUCOMM)Wtsi>
- Nckap1 (NCK-associated protein 1): hem2/hem2 PMID:12955145
- Nckap1l: hem1/hem1 PMID:12955145
- Neurl2: Neurl2<tm1.1(KOMP)Vlcg>/Neurl2<tm1.1(KOMP)Vlcg>
- Neurl4: Neurl4<em1(IMPC)Mbp>/Neurl4<em1(IMPC)Mbp>
- Nipsnap3b: Nipsnap3b<em1(IMPC)J>/Nipsnap3b<em1(IMPC)J>
- Nsl1: Nsl1<em1(IMPC)J>/Nsl1<+>
- Nup210: Nup210<tm1.1Mdan>/Nup210<tm1.1Mdan> PMID:29736031
- Ogn: Ogn<tm1b(KOMP)Wtsi>/Ogn<tm1b(KOMP)Wtsi>
- Opn3: Opn3<em1(IMPC)Mbp>/Opn3<em1(IMPC)Mbp>
- Parg (poly (ADP-ribose) glycohydrolase): Parg<tm2b(KOMP)Mbp>/Parg<+>
- Pax5: Pax5<tm1b(EUCOMM)Wtsi>/Pax5<+>
- Pclaf: Pclaf<tm1.1Lkd>/Pclaf<tm1.1Lkd> PMID:21844206
- Pdia6: Pdia6<em1Btlr>/Pdia6<m1Btlr> PMID:31985756
- Pgm3: Pgm3<mld1>/Pgm3<mld1> PMID:17548465; Pgm3<Gt(W037B08)Wrst>/Pgm3<mld1> PMID:17548465
- Phactr1: Phactr1<em1(IMPC)Mbp>/Phactr1<em1(IMPC)Mbp>
- Pitpnm1: Pitpnm1<tm1a(EUCOMM)Wtsi>/Pitpnm1<tm1a(EUCOMM)Wtsi> PMID:23820044
- Pitx3: Pitx3<eyl>/Pitx3<eyl> PMID:20033184
- Pkn1: Pkn1<tm1b(KOMP)Wtsi>/Pkn1<tm1b(KOMP)Wtsi>
- Pla1a (phospholipase A1 member A): Pla1a<em1(IMPC)J>/Pla1a<em1(IMPC)J>
- Pla2g2d: Pla2g2d<tm1.1(KOMP)Vlcg>/Pla2g2d<tm1.1(KOMP)Vlcg>
- Plekhg2: Plekhg2<em1(IMPC)J>/Plekhg2<em1(IMPC)J>
- Pml: Pml<tm1Ppp>/Pml<tm1Ppp> PMID:9488655
- Pold4: Pold4<em1(IMPC)J>/Pold4<em1(IMPC)J>
- Pole4 (polymerase (DNA-directed), epsilon 4 (p12 subunit)): Pole4<tm1(KOMP)Vlcg>/Pole4<tm1(KOMP)Vlcg> PMID:29754823
- Prf1: Prf1<tm1Sdz>/Prf1<tm1Sdz> PMID:23160464
- Prkdc: Prkdc<scid>/Prkdc<scid> PMID:6823332; Prkdc<tm1.1Bpcc>/Prkdc<tm1.1Bpcc> PMID:21482716; Prkdc<em2(IMPC)Ics>/Prkdc<em2(IMPC)Ics>
- Prr30: Prr30<em1(IMPC)J>/Prr30<em1(IMPC)J>
- Prss53: Prss53<em3(IMPC)Wtsi>/Prss53<em3(IMPC)Wtsi>
- Prss56: Prss56<em1(IMPC)J>/Prss56<em1(IMPC)J>
- Psmb10 (proteasome (prosome, macropain) subunit, beta type 10): Psmb10<Tub6>/Psmb10<Tub6> PMID:29654304
- Ptprc: Ptprc<nim>/Ptprc<nim> PMID:22724066
- Pycr2: Pycr2<m1J>/Pycr2<m1J> PMID:33734376
- Rab27a: Rab27a<ash>/Rab27a<ash> PMID:23160464
- Rabl3: Rabl3<xm>/Rabl3<em1Btlr> PMID:32220963
- Rac2: Rac2<tm1Mddw>/Rac2<tm1Mddw> PMID:10072071; Rac2<em1Shl>/Rac2<+> PMID:30723080
- Rasa3: Rasa3<scat>/Rasa3<scat> PMID:22773809; Rasa3<hlb381>/Rasa3<hlb381> PMID:25705885; Rasa3<scat>/Rasa3<scat> PMID:33370780
- Rassf2: Rassf2<tm1Dlim>/Rassf2<tm1Dlim> PMID:22227519
- Reep3: Reep3<em1(IMPC)Tcp>/Reep3<em1(IMPC)Tcp>
- Rgsc17: Rgsc17/Rgsc17<+>
- Ric1: Ric1<tm1a(EUCOMM)Hmgu>/Ric1<tm1a(EUCOMM)Hmgu>
- Rpe65: Rpe65<tm1a(EUCOMM)Hmgu>/Rpe65<tm1a(EUCOMM)Hmgu>
- Rpl27a: Rpl27a<Sfa>/Rpl27a<+> PMID:21674502
- Rps12: Rps12<em1.1Nbakr>/Rps12<+> PMID:37272618
- Rps9: Rps9<tm1.1Geno>/Rps9<tm1.1Geno> PMID:35235349
- Runx1: Runx1<tm3(Runx3)Toku>/Runx1<tm3(Runx3)Toku> PMID:15713794; Runx1<tm4(Runx2)Toku>/Runx1<tm4(Runx2)Toku> PMID:15713794; Runx1<tm4Spe>/Runx1<tm4Spe> PMID:17290219; 1 more
- Rwdd2a: Rwdd2a<em1(IMPC)J>/Rwdd2a<em1(IMPC)J>
- Rxfp4: Rxfp4<tm1.1(KOMP)Vlcg>/Rxfp4<tm1.1(KOMP)Vlcg>
- Sap130: Sap130<tm1a(KOMP)Mbp>/Sap130<+>
- Sema4f: Sema4f<em1(IMPC)J>/Sema4f<em1(IMPC)J>
- Serpina3i: Serpina3i<em1(IMPC)J>/Serpina3i<em1(IMPC)J>
- Setd1a: Setd1a<tm1a(EUCOMM)Wtsi>/Setd1a<+>
- Setx: Setx<tm1b(EUCOMM)Wtsi>/Setx<tm1b(EUCOMM)Wtsi>
- Sfrp1: Sfrp1<tm1Bsk>/Sfrp1<tm1Bsk> PMID:14976225
- Sfxn4: Sfxn4<tm1b(KOMP)Wtsi>/Sfxn4<tm1b(KOMP)Wtsi>
- Shisa6: Shisa6<em1(IMPC)Tcp>/Shisa6<em1(IMPC)Tcp>
- Sirt6: Sirt6<tm1Fwa>/Sirt6<tm1Fwa> PMID:16439206
- Six1: Six1<em1(IMPC)Mbp>/Six1<+>
- Slc17a1: Slc17a1<em1(IMPC)J>/Slc17a1<em1(IMPC)J>
- Slc23a4: Slc23a4<tm1a(KOMP)Wtsi>/Slc23a4<tm1a(KOMP)Wtsi>
- Slc25a42: Slc25a42<em1(IMPC)J>/Slc25a42<+>
- Slc75a1: Mfsd10<tm1.1(KOMP)Vlcg>/Mfsd10<tm1.1(KOMP)Vlcg>
- Slu7: Slu7<tm1a(KOMP)Wtsi>/Slu7<+>
- Slx4: Slx4<tm1a(EUCOMM)Wtsi>/Slx4<tm1a(EUCOMM)Wtsi> PMID:21240276
- Snai2: Snai2<tm2Grid>/Snai2<tm2Grid> PMID:12149208
- Snx15 (sorting nexin 15): Snx15<tm1.1(KOMP)Vlcg>/Snx15<tm1.1(KOMP)Vlcg>
- Socs1: Socs1<tm1Wehi>/Socs1<tm1Wehi> PMID:10490099
- Son (Son DNA binding protein): Son<em1.1Bcgen>/Son<+> PMID:38290089
- Sorbs1: Sorbs1<tm1Krc>/Sorbs1<tm1Krc> PMID:17351624
- Spns2: Spns2<tm1.2Nmoc>/Spns2<tm1.2Nmoc> PMID:22406534; Spns2<tm1Tni>/Spns2<tm1Tni> PMID:22723910; Spns2<tm1b(KOMP)Wtsi>/Spns2<tm1b(KOMP)Wtsi>; 2 more
- Spp1: Spp1<tm1Blh>/Spp1<tm1Blh> PMID:14597759
- Srfbp1: Srfbp1<em1(IMPC)J>/Srfbp1<+>
- Stx11: Stx11<tm1.2Ics>/Stx11<tm1.2Ics> PMID:23160464
- Synpo2: Synpo2<tm1b(EUCOMM)Wtsi>/Synpo2<+>
- Tal1: Tal1<Hpt>/Tal1<+> PMID:1836514
- Tbc1d4: Tbc1d4<tm1b(EUCOMM)Hmgu>/Tbc1d4<tm1b(EUCOMM)Hmgu>
- Tcea2: Tcea2<em1(IMPC)J>/Tcea2<em1(IMPC)J>
- Teddm1a: Teddm1a<em1(IMPC)Tcp>/Teddm1a<em1(IMPC)Tcp>
- Tex2: Tex2<tm1.1(KOMP)Vlcg>/Tex2<+>
- Tex29: Tex29<tm1.1(KOMP)Vlcg>/Tex29<tm1.1(KOMP)Vlcg>
- Thop1: Thop1<em1(IMPC)Mbp>/Thop1<em1(IMPC)Mbp>
- Tifab: Tifab<tm1.1Dsta>/Tifab<tm1.1Dsta> PMID:26458771
- Tle4: Tle4<tm1.2Dasw>/Tle4<tm1.2Dasw> PMID:25153823
- Tlr7: Tlr7<em2Anu>/Tlr7<em2Anu> PMID:35477763
- Tpp2 (tripeptidyl peptidase II): Tpp2<tm1.1Gnie>/Tpp2<tm1.1Gnie> PMID:25414442
- Traf3: Traf3<tm1Bal>/Traf3<tm1Bal> PMID:8934568
- Traf3ip3: Traf3ip3<tm1a(KOMP)Wtsi>/Traf3ip3<tm1a(KOMP)Wtsi>
- Trmt2a: Trmt2a<tm2b(EUCOMM)Wtsi>/Trmt2a<tm2b(EUCOMM)Wtsi>
- Trp53: Trp53<tm2Wahl>/Trp53<tm2Wahl> PMID:21724834; Trp53<tm1Brd>/Trp53<tm8Xu> PMID:20818388
- Try10: Try10<em1(IMPC)J>/Try10<em1(IMPC)J>
- Tssk5: Tssk5<tm1.1(KOMP)Vlcg>/Tssk5<tm1.1(KOMP)Vlcg>
- Tti1: Tti1<em1(IMPC)J>/Tti1<+>
- Ttk: Ttk<em1(IMPC)J>/Ttk<+>
- Tubal3: Tubal3<em1(IMPC)J>/Tubal3<em1(IMPC)J>
- Ube2j2: Ube2j2<em1(IMPC)Rbrc>/Ube2j2<em1(IMPC)Rbrc>
- Ubxn11: Ubxn11<em1(IMPC)J>/Ubxn11<em1(IMPC)J>
- Uevld: Uevld<tm1a(EUCOMM)Wtsi>/Uevld<tm1a(EUCOMM)Wtsi>
- Upf3b: Upf3b<em1(IMPC)Tcp>/Y
- Usp18: Usp18<ity9>/Usp18<ity9> PMID:20693420
- Usp5: Usp5<tm1a(EUCOMM)Hmgu>/Usp5<+>
- Vkorc1l1 (vitamin K epoxide reductase complex, subunit 1-like 1): Vkorc1l1<em1(IMPC)J>/Vkorc1l1<em1(IMPC)J>
- Vps13b (vacuolar protein sorting 13B): Vps13b<em1(IMPC)Tcp>/Vps13b<em1(IMPC)Tcp>
- Wdr37: Wdr37<tm1a(KOMP)Wtsi>/Wdr37<tm1a(KOMP)Wtsi>
- Wdr59: Wdr59<tm1b(EUCOMM)Wtsi>/Wdr59<+>
- Whrn: Whrn<wi>/Whrn<wi> PMID:5538400
- Wwox: Wwox<tm1.1Mald>/Wwox<tm1.1Mald> PMID:19936220
- Xbp1: Xbp1<tm1b(EUCOMM)Wtsi>/Xbp1<+>
- Xrcc5: Xrcc5<em1(IMPC)Ccpcz>/Xrcc5<em1(IMPC)Ccpcz>
- Ykt6: Ykt6<em1(IMPC)J>/Ykt6<+>
- Zc3h7b: Zc3h7b<em1(IMPC)J>/Zc3h7b<em1(IMPC)J>
- Zdbf2: Zdbf2<em1(IMPC)J>/Zdbf2<em1(IMPC)J>
- Zdhhc13: Zdhhc13<skc4>/Zdhhc13<skc4> PMID:20548961
- Zdhhc2: Zdhhc2<em1Eko>/Zdhhc2<em1Eko> PMID:33488612
- Zeb1 (zinc finger E-box binding homeobox 1): Zeb1<Tw>/Zeb1<+> PMID:21980308
- Zfand3: Zfand3<em1(IMPC)J>/Zfand3<em1(IMPC)J>
- Zfp36l2: Zfp36l2<tm2Pjb>/Zfp36l2<tm2Pjb> PMID:19633199
- Zfp574 (zinc finger protein 574): Zfp574<em1Btlr>/Zfp574<em1Btlr> PMID:39047044
- Zfp593: Zfp593<em1(IMPC)J>/Zfp593<em1(IMPC)J>
- Zfp595: Zfp595<tm1b(KOMP)Wtsi>/Zfp595<tm1b(KOMP)Wtsi>
